# NCI-H292

Organism: Homo sapiens
Source: Harmonizome dataset Klijn et al., Nat. Biotechnol., 2015 Cell Line Gene Mutation Profiles
Set type: cell line
Association: gene-cell line associations by mutation of gene in cell line
Measurement: single nucleotide polymorphism by microarray

Mucoepidermoid human lung carcinoma cell line; established from a black female 32 years old; Morphology: epithelial. (BRENDA Tissue and Enzyme Source Ontology, BTO_0002418)

Genes (135):
LRRC2, IKZF1, PRTG, MVP, ACTBL2, CEP250, CD69, DUSP5, LIMD2, IL21R, LRRFIP2, ANXA6, TROAP, FAM161A, STRIP2, PLCXD2, GNL2, MARVELD3, TOP1MT, TNFRSF18, PPP1R16B, SLC15A3, RORA, PDGFB, ERCC5,
DUOXA2, SASH3, ZAP70, ELMO1, MYH11, SLC7A6, UCP2, TMEM41A, LAPTM5, SLC26A10P, MRE11, DMPK, LEF1, HIVEP3, PDP1, CCR7, KCNA3, LMTK2, BIVM-ERCC5, IRF4, DTD2, ZSCAN22, UTP6, LTN1, BIN1,
TMEM218, MAF, ITGB7, POU2F2, HERC2, IDH1, LAT, MIA3, DSP, MMP15, CORO1A, DDX3Y, ERBIN, ALDOA, SLC75A1, PRMT2, HSPA1L, KDM6B, LTB, ANKRD65, POLRMT, CCDC66, CD53, GPAT3, KMT2A,
ZMIZ1, CEP295, BOD1L1, MTRFR, DOCK2, DUSP2, POLM, TCF7, P3H1, BACH2, CD6, FAM120A2P, MUC16, HECTD2, MZF1, NR4A3, EGR2, PTPRC, PCF11, UNC13D, EIF4E, LRRK1, DUSP6, RBM38, F2R,
TRPM4, MUC20, TCAF1, ZDHHC11, TRAPPC8, XRN2, LCP1, DST, CD37, ZBED11, JAK2, ADAMTS6, TSEN34, VIM, UROD, MUC5B, APBA2, NUDT14, KRT75, PIK3CD, RAB11FIP4, PTPN7, PRKRA, KRT10-AS1, SEMA7A,
EIF5A, POGLUT3, FUT6, MEPCE, KRABD3, ATN1, CREB3L4, FYN, LMNB2, CLTC
